# Decreased galactosylation of N-linked protein glycosylation

Organism: Homo sapiens
Source: Human Phenotype Ontology gene annotations

A reduction in the amount of galactose residues of N-glycans.

Genes with this phenotype in their diseases (1):
- SLC35A2 (solute carrier family 35 member A2): SLC35A2-CDG (ORPHA:356961, frequent)

Identifier: HP:0012348
Parent terms: is a Abnormal protein N-linked glycosylation
